# DOM

Organism: Homo sapiens
Source: Probes & Drugs

Targets (21):
- HTR1A (5-hydroxytryptamine receptor 1A): biochemical pActivity 5.29
- ADRA2A (adrenoceptor alpha 2A): biochemical pActivity 6.24
- HTR5A (5-hydroxytryptamine receptor 5A): biochemical pActivity 7.12
- HTR1F (5-hydroxytryptamine receptor 1F): biochemical pActivity 5.54
- HTR2A (5-hydroxytryptamine receptor 2A): biochemical pActivity 7.0
- HTR4 (5-hydroxytryptamine receptor 4): biochemical pActivity 7.12
- HTR7 (5-hydroxytryptamine receptor 7): biochemical pActivity 5.8
- ADRB2 (adrenoceptor beta 2): biochemical pActivity 7.31
- HTR3B (5-hydroxytryptamine receptor 3B): biochemical pActivity 7.12
- ADRA2B (adrenoceptor alpha 2B): biochemical pActivity 6.06
- HTR1E (5-hydroxytryptamine receptor 1E): biochemical pActivity 5.45
- HTR2C (5-hydroxytryptamine receptor 2C): biochemical pActivity 5.4
- HTR3A (5-hydroxytryptamine receptor 3A): biochemical pActivity 7.12
- HTR1D (5-hydroxytryptamine receptor 1D): biochemical pActivity 5.54
- HTR1B (5-hydroxytryptamine receptor 1B): biochemical pActivity 5.68
- HTR2B (5-hydroxytryptamine receptor 2B): biochemical pActivity 7.0
- MAOA (monoamine oxidase A): biochemical pActivity 4.62
- ADRA1A (adrenoceptor alpha 1A): biochemical pActivity 5.49
- HTR5BP (5-hydroxytryptamine receptor 5B, pseudogene): biochemical pActivity 7.12
- ADRA2C (adrenoceptor alpha 2C): biochemical pActivity 6.04
- HTR6 (5-hydroxytryptamine receptor 6): biochemical pActivity 5.09
